CC2D1A (coiled-coil and C2 domain containing 1A)
Homo sapiens, ChEA3 tissue library, muscle

Content: genes co-expressed with the factor in samples of this tissue

Co-expressed genes (300):
PLEKHB1, MIR1199, SAP25, APOD, ENTPD2, ALLC, DCDC2C, MIA, GIGYF1, ADGRB1, DTX1, C4B, SIN3B, LRCH4, DAZ2, NR1H3, INTS11, SH2B1, NAPSB, SLC17A7, ITGB4, FOXD2, MAN2C1, CROCC, FAM193B,
ZNF692, TLE2, EVL, MAG, PKDCC, DUS1L, TAF1C, FBRSL1, ZFTRAF1, C4A, WASH6P, PTGDS, WASH2P, RNPEPL1, ABTB1, ANO8, PAGR1, EXD3, FGFBP2, USP20, CTBP1, TAB1, SYMPK, GGA3, QTRT1,
SHARPIN, ANAPC2, GGA1, ATG2A, PODNL1, PPP6R2, TSNARE1, MED25, SELENOO, TUBGCP6, FO538757.1, EPN1, CLASRP, TMEM94, GRK2, PRPF40B, RGL2, RXRB, POLL, TBC1D17, KIAA1755, MIIP, ULK1, WASH3P, PRR12,
LRRC71, INTS1, TMEM175, NHERF2, FOXS1, SCRIB, PIDD1, WASHC1, SIPA1, HEXD, TSC2, FMO1, POLRMT, TRMT2A, IGHMBP2, FAM234A, KAT2A, D2HGDH, FHIP2B, PELP1, MBD6, KMT2B, ASPSCR1, RP11-613E4.5, NPEPL1,
TAFAZZIN, FLYWCH1, IQSEC3, ZNF444, MLLT6, PLA2G6, CPLX1, APBB3, UBALD1, TJAP1, ZNF276, DMAP1, YJU2B, CAMTA2, MIB2, SPSB3, MAP3K10, WASH7P, INO80E, MOB2, WBP2, NPRL3, ZC3H3, PNPLA7, FHIP1B,
FRS3, TMEM8B, LTBP3, DNM2, HSF1, MAP3K6, USP21, LENG8, RAB40C, PCIF1, EVI5L, CTB-50L17.10, ZNF358, CCDC106, SLC6A1, PLK5, ASCC2, PLEKHM2, CCHCR1, CUEDC1, SETD1A, CASKIN2, ZFYVE19, DENND4B, CLUH,
FBRS, PEX14, VAMP2, ATG9A, VARS2, DGKZ, TUT1, ZNF579, DGAT1, CDK11B, TBC1D10B, MED24, MAP2K2, CCDC22, TMEM161A, SLCO1C1, USF2, RP4-800G7.2, ULK3, SH3GLB2, TLE5, ZER1, CCDC92, ENGASE, PLEKHH3,
MAP2K7, DDX51, ZNF783, PPIL2, CELSR2, DNAJC4, KLC2, AGFG2, PACS2, MAU2, WNK2, MAP3K11, CBX7, TOM1, MGRN1, MLST8, RASGRP2, WDR13, ZNF517, EEFSEC, RPAP1, WDTC1, TMEM86B, RECQL5, MARK2,
IQSEC2, RANBP10, MUS81, HLA-DRB5, TESK1, PYCR2, FASTK, PPP1R37, NOXA1, UNKL, VPS4A, METTL25B, DNAJB2, RNF220, PILRB, MAP7D1, INPP5E, HLA-DRB1, BAG6, CIAO3, LAG3, E4F1, FUZ, PTOV1, ZNF865,
TNS2, SDR39U1, ZNF768, SLC26A10P, NFIC, CTDSP1, CRTC2, SHANK3, SPTBN4, EPS15L1, FCSK, GLI4, NFATC2IP, THAP4, SSU72, CLTB, ATP5F1D, GNA11, NCOR2, GLI1, HSF4, RNF166, RP11-274B21.3, STK11, ZNF777,
INAFM1, ACAP3, BRF1, HDAC10, ARAF, MAN2A2, AKT1S1, TMEM201, CCS, RFX1, CHCHD10, TYK2, PICK1, MPND, PTPA, CDIP1, PRPF6, CIZ1, TIMM44, GTPBP6, SLC6A8, CD22, TMUB1, PMVK, SNRNP70,
ZNF341, ZSWIM9, RNF10, AURKAIP1, SCAF1, PDLIM7, NDUFV1, PLCD3, USP19, NOL3, RNF31, DPH1, SLC2A4RG, SETD1B, ACBD4, TFEB, LRCOL1, UBE2O, CCDC97, FAM3A, RFNG, DCAF15, CDC37, TOLLIP, AGPAT3
